Organism: Rattus norvegicus
Source: Gene Ontology annotations
Aspect: biological process
Further genes annotated only to more specific terms: 310
Evidence codes: IEA electronic annotation; ISO sequence orthology; ISS sequence or structural similarity

Genes annotated directly (6):
- Atad5 (ATPase family, AAA domain containing 5): acts upstream of or within, ISO
- Cdkn1b (cyclin-dependent kinase inhibitor 1B): involved in, IEA
- Ddb1 (damage-specific DNA binding protein 1): involved in, ISO
- Ercc3 (ERCC excision repair 3, TFIIH core complex helicase subunit): involved in, ISO
- Mad1l1 (mitotic arrest deficient 1 like 1): acts upstream of or within, ISO | involved in, IEA
- Ubd (ubiquitin like modifier D): involved in, ISS; ISO

Genes annotated directly: involved in, IEA; ISO (4):
Xpc Tfap4 Ercc2 Nek11

GO term: regulation of mitotic cell cycle phase transition
Any process that modulates the frequency, rate or extent of mitotic cell cycle phase transition.
Identifier: GO:1901990
Synonyms: mitotic cell cycle control
Parent terms: is a regulation of mitotic cell cycle; is a regulation of cell cycle phase transition
Regulates: regulates mitotic cell cycle phase transition
Child terms with annotated genes: regulation of exit from mitosis (14); regulation of G2/M transition of mitotic cell cycle (106); regulation of mitotic metaphase/anaphase transition (56); negative regulation of mitotic cell cycle phase transition (165); positive regulation of mitotic cell cycle phase transition (103); regulation of G1/S transition of mitotic cell cycle (153)
